Organism: Gallus gallus
Source: Gene Ontology annotations
Aspect: biological process
Evidence codes: IEA electronic annotation

Genes annotated directly (3):
- EIF6 (eukaryotic translation initiation factor 6): involved in, IEA
- GIP (gastric inhibitory polypeptide): involved in, IEA
- PDK4 (pyruvate dehydrogenase kinase 4): involved in, IEA

Further genes annotated to more specific terms (20):
- ABCD2 (ATP binding cassette subfamily D member 2)
- ANGPTL4 (angiopoietin like 4)
- APOA4 (apolipoprotein A4)
- APOA5 (apolipoprotein A5)
- BRCA1 (BRCA1 DNA repair associated)
- CD74 (CD74 molecule)
- DCAF5 (DDB1 and CUL4 associated factor 5)
- ELOVL5
- ERLIN1 (ER lipid raft associated 1)
- ERLIN2 (ER lipid raft associated 2)
- KAT2B (lysine acetyltransferase 2B)
- LPGAT1 (lysophosphatidylglycerol acyltransferase 1)
- MLXIPL (MLX interacting protein like)
- PIBF1 (progesterone immunomodulatory binding factor 1)
- RFWD2 (ring finger and WD repeat domain 2)
- SIRT1 (sirtuin 1)
- SIRT2 (sirtuin 2)
- SLC45A3 (solute carrier family 45 member 3)
- UBR4 (ubiquitin protein ligase E3 component n-recognin 4)
- WDTC1 (WD and tetratricopeptide repeats 1)

GO term: regulation of fatty acid biosynthetic process
Any process that modulates the frequency, rate or extent of the chemical reactions and pathways resulting in the formation of fatty acids, any of the aliphatic monocarboxylic acids that can be liberated by hydrolysis from naturally occurring fats and oils.
Identifier: GO:0042304
Synonyms: regulation of fatty acid anabolism; regulation of fatty acid biosynthesis; regulation of fatty acid formation; regulation of fatty acid synthesis
Parent terms: is a regulation of fatty acid metabolic process; is a regulation of lipid biosynthetic process
Regulates: regulates fatty acid biosynthetic process
Child terms with annotated genes: negative regulation of fatty acid biosynthetic process (10); positive regulation of fatty acid biosynthetic process (10); regulation of unsaturated fatty acid biosynthetic process (4)
